Organism: Homo sapiens
Source: Harmonizome dataset DGIdb Drug Targets 2026
Set type: drug
Association: protein-drug associations by data aggregation and curation
Measurement: association by data aggregation

Genes (7):
DDR2, DDR1, RAF1, NRAS, BRAF, HRAS, PDGFRB

Set: NAPORAFENIB
Link: https://dgidb.org/results?searchType=drug&searchTerms=NAPORAFENIB
